PMC4677459-NIHMS65392-supplement-Dataset1.xlsx-CMPD1 In Colo205-Transcription Factors SOX9
Homo sapiens, Enrichr library Rummagene transcription factors

Study: PMC4677459
Set type: gene sets mined from supplementary tables of open-access papers
Resource: https://rummagene.com/

Genes (80):
- ARNT (aryl hydrocarbon receptor nuclear translocator)
- BACH2 (BACH transcriptional regulator 2)
- BMAL1 (basic helix-loop-helix ARNT like 1)
- CDX2 (caudal type homeobox 2)
- CHD7 (chromodomain helicase DNA binding protein 7)
- CLOCK (clock circadian regulator)
- CREB1 (cAMP responsive element binding protein 1)
- E2F1 (E2F transcription factor 1)
- E2F2 (E2F transcription factor 2)
- E2F3 (E2F transcription factor 3)
- E2F4 (E2F transcription factor 4)
- E2F6 (E2F transcription factor 6)
- E2F7 (E2F transcription factor 7)
- EBF1 (EBF transcription factor 1)
- EGR1 (early growth response 1)
- EPAS1 (endothelial PAS domain protein 1)
- ESR2 (estrogen receptor 2)
- ETS1 (ETS proto-oncogene 1, transcription factor)
- ETS2 (ETS proto-oncogene 2, transcription factor)
- FOXM1 (forkhead box M1)
- FOXO1 (forkhead box O1)
- FOXO3 (forkhead box O3)
- FOXP3 (forkhead box P3)
- GRHL2 (grainyhead like transcription factor 2)
- GTF2B (general transcription factor IIB)
- HIC1 (HIC ZBTB transcriptional repressor 1)
- HIF1A (hypoxia inducible factor 1 subunit alpha)
- HSF1 (heat shock transcription factor 1)
- IRF1 (interferon regulatory factor 1)
- IRF2 (interferon regulatory factor 2)
- IRF4 (interferon regulatory factor 4)
- IRF8 (interferon regulatory factor 8)
- IRF9 (interferon regulatory factor 9)
- JUN (Jun proto-oncogene, AP-1 transcription factor subunit)
- KLF10 (KLF transcription factor 10)
- KLF4 (KLF transcription factor 4)
- KLF6 (KLF transcription factor 6)
- MITF (melanocyte inducing transcription factor)
- NANOG (Nanog homeobox)
- NANOGP1 (Nanog homeobox pseudogene 1)
- NANOGP8 (Nanog homeobox retrogene P8)
- NFIB (nuclear factor I B)
- NFYA (nuclear transcription factor Y subunit alpha)
- NFYB (nuclear transcription factor Y subunit beta)
- NR1H4 (nuclear receptor subfamily 1 group H member 4)
- NR3C2 (nuclear receptor subfamily 3 group C member 2)
- NRL (neural retina leucine zipper)
- OTX2 (orthodenticle homeobox 2)
- PAX5 (paired box 5)
- POLR2A (RNA polymerase II subunit A)
- PPARA (peroxisome proliferator activated receptor alpha)
- PPARG (peroxisome proliferator activated receptor gamma)
- RBMS1 (RNA binding motif single stranded interacting protein 1)
- REST (RE1 silencing transcription factor)
- RUNX2 (RUNX family transcription factor 2)
- RXRA (retinoid X receptor alpha)
- RXRB (retinoid X receptor beta)
- RXRG (retinoid X receptor gamma)
- SOX2 (SRY-box transcription factor 2)
- SOX4 (SRY-box transcription factor 4)
- SP1 (Sp1 transcription factor)
- SP3 (Sp3 transcription factor)
- SPDEF (SAM pointed domain containing ETS transcription factor)
- SPI1 (Spi-1 proto-oncogene)
- SRF (serum response factor)
- STAT1 (signal transducer and activator of transcription 1)
- STAT2 (signal transducer and activator of transcription 2)
- STAT3 (signal transducer and activator of transcription 3)
- STAT5A (signal transducer and activator of transcription 5A)
- TAF3 (TATA-box binding protein associated factor 3)
- TBP (TATA-box binding protein)
- TCF4 (transcription factor 4)
- TEAD1 (TEA domain transcription factor 1)
- TEAD4 (TEA domain transcription factor 4)
- TFEB (transcription factor EB)
- VDR (vitamin D receptor)
- YBX1 (Y-box binding protein 1)
- ZBTB16 (zinc finger and BTB domain containing 16)
- ZBTB2 (zinc finger and BTB domain containing 2)
- ZBTB5 (zinc finger and BTB domain containing 5)
